# PANITUMUMAB

Organism: Homo sapiens
Source: Enrichr library DGIdb Drug Targets 2024
Set type: protein targets of a drug or compound
Resource: https://dgidb.org/

Genes (16):
BRAF BTC CDKN2A EGFR EREG HBEGF HRAS KRAS MAP2K1 MET NRAS NRG1 NRG3 PIK3CA PTEN TGFA
